mitochondrial membrane potential reduced WBPhenotype:0001893
Caenorhabditis elegans, WormEnrichr library Phenotypes WormBase 2018

Set type: genes associated with a phenotype

Genes (28):
- clk-1 (NADPH-dependent 3-demethoxyubiquinone 3-hydroxylase, mitochondrial)
- D1054.8 (DeHydrogenases, Short chain)
- daf-2 (Insulin-like receptor subunit beta;Protein kinase domain-containing protein;receptor protein-tyrosine kinase)
- drr-1 (MARVEL domain-containing protein)
- F35D2.3 (EGF-like domain-containing protein)
- F40F8.11 (NADAR domain-containing protein)
- fahd-1 (Oxaloacetate tautomerase fahd-1, mitochondrial)
- idh-1 (Isocitrate dehydrogenase)
- ife-2 (Eukaryotic translation initiation factor 4E-2)
- iff-1 (Eukaryotic translation initiation factor 5A;Eukaryotic translation initiation factor 5A-1;Translation elongation factor IF5A C-terminal domain-containing protein)
- madd-2 (E3 ubiquitin-protein ligase TRIM9)
- maoc-1 (MaoC-like domain-containing protein)
- mev-1 (Succinate dehydrogenase cytochrome b560 subunit, mitochondrial)
- pat-6 (Paralyzed arrest at two-fold protein 6)
- pfn-2 (Profilin-2)
- pgs-1 (CDP-diacylglycerol--glycerol-3-phosphate 3-phosphatidyltransferase)
- phb-1 (Mitochondrial prohibitin complex protein 1)
- phb-2 (Mitochondrial prohibitin complex protein 2)
- rha-2 (Putative ATP-dependent RNA helicase rha-2)
- ril-1 (RNAi-Induced Longevity)
- sdha-1 (Succinate dehydrogenase)
- sdhb-1 (Succinate dehydrogenase)
- sinh-1 (Stress-activated map kinase-interacting protein 1 homolog)
- srlf-4 (SXP/RAL-2 family protein Ani s 5-like cation-binding domain-containing protein)
- tomm-40 (Mitochondrial import receptor subunit TOM40 homolog)
- ulp-4 (Ubiquitin-like protease 4)
- unc-105 (Degenerin-like protein unc-105)
- unc-112 (Protein unc-112)
